# unmethylated

Organism: Homo sapiens
Source: Harmonizome dataset GeneRIF Biological Term Annotations
Set type: biological term
Association: gene-biological term associations from literature-supported statements describing functions of genes
Measurement: association by literature curation

Genes (52):
- BAP1 (BRCA1 associated deubiquitinase 1)
- BRCA1 (BRCA1 DNA repair associated)
- CBX4 (chromobox 4)
- CDH1 (cadherin 1)
- CDKN2A (cyclin dependent kinase inhibitor 2A)
- CDKN2B (cyclin dependent kinase inhibitor 2B)
- DNMT1 (DNA methyltransferase 1)
- DNMT3L (DNA methyltransferase 3 like)
- ESR1 (estrogen receptor 1)
- EZH2 (enhancer of zeste 2 polycomb repressive complex 2 subunit)
- FMR1 (fragile X messenger ribonucleoprotein 1)
- HBA2 (hemoglobin subunit alpha 2)
- HYAL1 (hyaluronidase 1)
- ID4 (inhibitor of DNA binding 4)
- JUNB (JunB proto-oncogene, AP-1 transcription factor subunit)
- KCNQ1 (potassium voltage-gated channel subfamily Q member 1)
- KDM2A (lysine demethylase 2A)
- KDM5C (lysine demethylase 5C)
- KDM6A (lysine demethylase 6A)
- KIR2DS2 (killer cell immunoglobulin like receptor, two Ig domains and short cytoplasmic tail 2)
- KIR2DS4 (killer cell immunoglobulin like receptor, two Ig domains and short cytoplasmic tail 4 (gene/pseudogene))
- KL (klotho)
- MALAT1 (metastasis associated lung adenocarcinoma transcript 1)
- MECP2 (methyl-CpG binding protein 2)
- MGMT (O-6-methylguanine-DNA methyltransferase)
- MLH1 (mutL homolog 1)
- MSH2 (mutS homolog 2)
- NF2 (NF2, moesin-ezrin-radixin like (MERLIN) tumor suppressor)
- ORMDL3 (ORMDL sphingolipid biosynthesis regulator 3)
- PBRM1 (polybromo 1)
- PLAGL1 (PLAG1 like zinc finger 1)
- PMF1 (polyamine modulated factor 1)
- PTGS2 (prostaglandin-endoperoxide synthase 2)
- PYCARD (PYD and CARD domain containing)
- RARB (retinoic acid receptor beta)
- RASSF1 (Ras association domain family member 1)
- RBP1 (retinol binding protein 1)
- RUNX2 (RUNX family transcription factor 2)
- SERPINB5 (serpin family B member 5)
- SETD2 (SET domain containing 2, histone lysine methyltransferase)
- SFRP5 (secreted frizzled related protein 5)
- SOCS1 (suppressor of cytokine signaling 1)
- TET1 (tet methylcytosine dioxygenase 1)
- TOX2 (TOX high mobility group box family member 2)
- TSHR (thyroid stimulating hormone receptor)
- TSHZ2 (teashirt zinc finger homeobox 2)
- TSHZ3 (teashirt zinc finger homeobox 3)
- TUG1 (taurine up-regulated 1)
- UHRF1 (ubiquitin like with PHD and ring finger domains 1)
- WIF1 (Wnt inhibitory factor 1)
- ZBTB33 (zinc finger and BTB domain containing 33)
- ZPBP2 (zona pellucida binding protein 2)
